# DNAJA3

Organism: Homo sapiens
Source: miEAA, NPInter mature

microRNAs (4):
- hsa-miR-550a-5p
- hsa-miR-193b-3p
- hsa-miR-149-3p
- hsa-miR-328-3p
